# Edwards syndrome

Organism: Homo sapiens
Source: Enrichr library Jensen DISEASES
Set type: genes associated with a disease
Resource: http://diseases.jensenlab.org/

Genes (14):
PAPPA, INHA, ADAM12, TEF, PNPLA4, MALT1, BIRC3, FPR1, PTER, IZUMO2, ZSCAN4, AFP, PRINS, HCFC1
